Organism: Candida albicans SC5314
Source: Gene Ontology annotations
Aspect: biological process
Evidence codes: IBA biological aspect of ancestor

Genes annotated directly (1):
- SNU66: involved in, IBA

GO term: maturation of 5S rRNA
Any process involved in the maturation of a precursor 5S ribosomal RNA (rRNA) molecule into a mature 5S rRNA molecule.
Identifier: GO:0000481
Parent terms: is a rRNA processing
